# ELF3 human tf ARCHS4 coexpression

Organism: Homo sapiens
Source: Enrichr library ARCHS4 TFs Coexp
Set type: genes whose expression correlates most with the named gene across public RNA-seq samples
Resource: http://amp.pharm.mssm.edu/archs4

Genes (299):
PLXNB2 PKP3 FAM216B MSMB SNTN MUC20 DNAH9 BICDL2 ERBB3 GNA11 MUC5AC MUC13 AQP5 ST14 LCN2 PLEKHG6 PTPRH LRRC71 FOXJ1 EPS8L3 MYO1A CIB1 PRR15 FUT3 PRR15L
CYP2B7P SOWAHB GGT6 DHRS9 PPP1R16A ALDH3A1 RP11-467J12.4 AP1M2 CELSR1 ARHGEF16 ZMYND10 UBXN10 CAPN1 PLAAT2 TUBB4B REG4 CIMIP2B POF1B SHROOM3 GMDS EHF CEACAM5 CNGA4 EPCAM TRIM15
ATP2C2 SPINT2 VIL1 EFNA1 FAM3B SLC44A4 CD164L2 TSPAN15 DCDC2B MUC1 STOML3 CEACAM7 LRRC46 CAPN8 KRT19 TMEM190 TRIM31 TMEM45B CR392000.1 SPINT1 CCDC190 CGN MUC2 CYP2F1 CLDN3
CAPSL CDC42EP5 BTNL3 GPA33 MPZL2 KRT20 CTNND1 GPX2 PSCA S100P DNAI1 HNF4A LAD1 USH1C DTHD1 PRDX5 RNF186 CBLC CAPN9 CDX2 VILL VSIG2 CLCA4 ODAD1 TMPRSS2
GAS2L2 MST1R F11R LYPD8 ADH7 MALL CROCC2 SPATA18 RSPH4A AQP3 CEACAM1 AMY1C SPAG6 ISX MISP CFAP157 LSR SELENBP1 LRRC31 IHH MAPK15 RSPH1 RBM47 TMEM238L RIPK4
MYO1D TSPAN8 PRSS8 MLPH DNAH12 CFAP70 CHST9 CABCOCO1 TMEM139 CFAP100 CDC42BPG CFAP65 CFAP141 ARL14 SDCBP2 ADH1C TEKT1 SMIM22 TACSTD2 RAB25 PLEKHG7 TRPV4 CFAP45 FAM3D KIF13B
CEACAM6 CRACDL INAVA CLDN7 CHP2 DRC1 PIGR CFAP126 SCGB1A1 MORN5 FCGBP NECTIN4 DNAH10 MTMR11 CYP4F12 NWD1 FUT6 SACK1E MAP3K19 CDS1 CES2 BPIFB1 LGALS4 PHGR1 B4GALNT3
ATP8B1 C1orf87 TMEM184A CCDC33 PRR29 SLPI WDR38 FXYD3 TMPRSS4 BPIFA1 NHSL3 LRRC23 CAPN5 TUBA4B ZG16 FABP1 MUC4 TMEM231 GSTA1 KIAA1671 PRSS22 CFAP184 SCNN1B BAIAP2L1 CAPS
ENTPD8 EPB41L4B WFDC6 CFAP90 CACNG6 ST6GALNAC1 DRC7 DNAH3 IRF6 CLDN23 IL22RA1 CDC50B CMTM4 GALNT3 TMC4 CLIC6 PLEKHA7 CIMIP1 TSPAN1 CLMN ANXA4 DNAAF1 SERINC2 ELMO3 MAL2
IGHA2 CLXN CIMAP1B CYP4B1 KLF5 HHLA2 ERICH3 TMEM125 CDX1 ZBTB7C DNAI2 GUCY2C CDHR3 AGR2 DNAH5 DMBT1 EZR CCDC78 LRRC10B AOC1 B3GNT3 ECRG4 ERN2 ERBB2 LDLRAD1
CDH17 C11orf97 PLEKHS1 MYO5B CRB3 CFAP43 PLS1 DRC3 AGR3 LLGL2 SLC9A3 DNAH2 MS4A8 ITLN1 CDH1 SCNN1A OLFM4 GCNT3 HKDC1 WFDC2 GOLM1 SAXO2 CFAP73 CYB561 SPAG17
CIBAR2 C11orf16 CLDN4 SLC26A3 TMEM54 ROPN1L CCDC17 ALDH3B1 SPEF1 TEKT4 JUP ESRP2 NHERF4 TFF3 PPP1R14D VWA3B CXCL17 CCL15-CCL14 EPS8L2 DLEC1 MYH14 TPPP3 CLRN3 RAPGEFL1
